Disease: multiple sclerosis
Species: Homo sapiens
Database: Rat Genome Database disease ontology annotations
Description: A demyelinating disease that involves damage to the fatty myelin sheaths around the axons of the brain and spinal cord resulting in demyelination and scarring.
Identifier: DOID:2377
Synonyms: acute fulminating multiple sclerosis; disseminated sclerosis; generalized multiple sclerosis; insular sclerosis; MS; MS (Multiple Sclerosis)
Parent terms: is a Demyelinating Autoimmune Diseases, CNS
Child terms with annotated genes: primary progressive multiple sclerosis (11); relapsing-remitting multiple sclerosis (25); Opticospinal Multiple Sclerosis (1)
Evidence codes: EXP inferred from experiment; HEP high-throughput expression pattern; IAGP association of genotype and phenotype; IDA direct assay; IEA electronic annotation; IEP expression pattern; ISO sequence orthology; ISS sequence or structural similarity; TAS traceable author statement

Genes annotated directly (170):
- CNP: IDA PMID:18676363; IEP PMID:19473295
- APOC2 (apolipoprotein C2): IAGP PMID:10335523
- MOG: IDA PMID:17142321
- HSP90AB1: IDA PMID:14688203
- CCR5: IAGP PMID:12451219; IEP PMID:12111306
- NEFH: severity, IEP PMID:16764346
- EDN1: IEP PMID:12646761
- HLA-DPB1: EXP from CTD PMID:17956852; IAGP PMID:17125797 | susceptibility, IAGP PMID:32560041
- MT-ATP8: IAGP PMID:17619138
- TNFAIP3: EXP from CTD PMID:24076602
- IL12A: EXP from CTD PMID:24076602
- NDUFS2: IAGP PMID:18682780
- TAP2: IAGP PMID:7928442 | susceptibility, IAGP PMID:7759306
- CMAHP: EXP from CTD PMID:31068361
- MMP12: susceptibility, IAGP PMID:19628284
- IFNG: EXP from CTD PMID:23517930 | susceptibility, IAGP PMID:9818947
- LRCH1: ISS from MouseDO
- GRM8: IEP PMID:15589052
- PTPRC: IAGP PMID:11101853
- PLA2G7: IEP PMID:22246459
- XBP1: EXP from CTD PMID:30661753
- JARID2: EXP from CTD PMID:31068361
- RBPJ (recombination signal binding protein for immunoglobulin kappa J region): EXP from CTD PMID:25853421
- BCL2L2: IEP PMID:24270187
- NR1H3: IAGP from ClinVar PMID:27253448
- HLA-DQB1: EXP from CTD | susceptibility, IAGP from OMIM; IAGP PMID:15201511; IAGP PMID:20463743; 2 more
- GABRA3: IAGP PMID:9561979
- NOTCH4 (notch receptor 4): IAGP PMID:21654846
- GC: EXP from CTD PMID:25590278; IEP PMID:18807170; IEP PMID:19324981 | susceptibility, IAGP PMID:12137326
- CD40: EXP from CTD PMID:19525955 | susceptibility, IAGP PMID:20190274; IAGP PMID:20634952
- HLA-DQA1: susceptibility, IAGP PMID:21741664
- CCL7: IAGP PMID:12127674; IEP PMID:9655469
- MPHOSPH9: susceptibility, IAGP PMID:19879194
- CTSH: ISO PMID:17086443
- IL13: IEP PMID:22031307 | severity, IEP PMID:21677024
- PNMT: IAGP PMID:11958827
- KCNJ10: EXP from CTD PMID:24070676
- FCGR3A: disease progression, IEP PMID:18155780
- CCL2: IAGP PMID:19865101
- CYP27B1: IAGP from ClinVar PMID:20926527; IAGP from ClinVar PMID:25741868
- VDR: EXP from CTD PMID:25853421; IAGP PMID:26540116; TAS from GAD PMID:15118671; 1 more | susceptibility, IAGP PMID:21664963; IAGP PMID:25685788
- AGT: IEP PMID:17715340
- B4GALT6: IEP PMID:25216636
- CLDN11: EXP from CTD PMID:25911099
- MT-ATP6: IAGP PMID:17619138; IAGP PMID:18708297
- APOE: EXP from CTD PMID:15048896; IEA from GAD PMID:15118671
- PSMB9: IAGP PMID:20174631
- CD46: IDA PMID:21177319
- CCL20: EXP from CTD PMID:31068361
- GSTM1: disease progression, IAGP PMID:10680782 | onset, IAGP PMID:23932298 | susceptibility, IAGP PMID:17437619
- IGF2: IEP PMID:10417663
- PLEC (plectin): IAGP from ClinVar; IAGP from ClinVar PMID:28492532
- IL7R: EXP from CTD PMID:17660530
- SOX2: IEP PMID:26290228
- PRNP: EXP from CTD PMID:31068361
- TLR4: IEP PMID:18644848
- SH2D2A: IAGP PMID:11528519 | susceptibility, IAGP PMID:18554728
- IL21R: IAGP PMID:20072140; IEP PMID:21281812
- NONO: HEP PMID:29100048
- NEFL: IEP PMID:33317883 | disease progression, IEP PMID:31383792
- ERN1: EXP from CTD PMID:30661753
- CMPK2: IEP PMID:20136355
- CASP1: EXP from CTD PMID:25458313
- GRN: IEP PMID:21613335
- SYS1: EXP from CTD PMID:31068361
- NLRP3: EXP from CTD PMID:25458313
- AGER: susceptibility, IAGP PMID:21511691
- ZNF267: EXP from CTD PMID:31068361
- CNTF: onset, IAGP PMID:11890844
- NECTIN2: EXP from CTD PMID:16738668 | severity, IAGP PMID:16738668
- VHL: EXP from CTD PMID:31068361
- CBLB: EXP from CTD PMID:20453840
- CDK17 (cyclin dependent kinase 17): EXP from CTD PMID:31068361
- CNR1: EXP from CTD PMID:12876144
- PRF1: IAGP PMID:20921521; IEP PMID:22001684; ISO PMID:19680139; 1 more
- IL23R: IAGP PMID:18368064
- TYK2: EXP from CTD PMID:19525955
- RGMA: IAGP PMID:20072140
- TNFRSF1A: EXP from CTD PMID:19525953; IAGP from ClinVar; IAGP from ClinVar PMID:11443543; 4 more | susceptibility, IAGP from OMIM
- CXCL8: IEP PMID:20138139
- RNF19A: EXP from CTD PMID:31068361
- AIM2: EXP from CTD PMID:31068361
- SPP1: IAGP PMID:15885319; IDA PMID:11721059
- MAG: IEP PMID:2419505
- TNFSF9: IEP PMID:16970683
- P2RX7: EXP from CTD PMID:17728465
- CD44: EXP from CTD PMID:31068361
- IL17A: EXP from CTD PMID:23517930; IEP PMID:21455110
- DUSP28: EXP from CTD PMID:31068361
- NEDD9: EXP from CTD PMID:31068361
- H6PD: IAGP PMID:19935835
- ACHE: IEP PMID:2953866
- ACAN: IEP PMID:11764092
- IL7: EXP from CTD PMID:17660816
- CD58: EXP from CTD PMID:19525955
- CTSL: ISO PMID:17086443
- HSPA8: IEP PMID:16303141
- MBP: IAGP PMID:1691612
- NGFR: IEP PMID:11829348
- CD96: EXP from CTD PMID:31068361
- BDNF: onset, IEP PMID:20656764
- IRF5: IDA PMID:25392335 | susceptibility, IAGP PMID:20861862
- PHACTR2: IAGP PMID:20546594
- CCL1: IAGP PMID:19865101
- BCHE: EXP from CTD PMID:20122907
- STAT4: EXP from CTD PMID:24076602
- CTLA4: IAGP PMID:10082437; IAGP PMID:19740340
- JAG1: IAGP PMID:16934875 | disease progression, IEP PMID:20805994
- IFNB1: EXP from CTD PMID:10520943 | treatment, IDA PMID:15389896
- IL32: IEP PMID:23180362
- GSTT1: IAGP PMID:23932298
- GLI1: IEP PMID:18991353
- IRF8: EXP from CTD PMID:19525953
- IL4: onset, IAGP PMID:9184650
- MT-ND2: IAGP PMID:18708297
- FASLG: EXP from CTD PMID:31068361; IAGP PMID:11438180
- KLHL6: EXP from CTD PMID:31068361
- B4GALT5: IEP PMID:25216636
- CAV1: IAGP PMID:19828204
- CCL5: IEP PMID:11091283
- TRAF1: EXP from CTD PMID:31068361
- SLC11A1 (solute carrier family 11 member 1): EXP from CTD PMID:16597321; IAGP PMID:18973068
- IL2RA: EXP from CTD PMID:17660530; IAGP PMID:19125193
- FAS: IEP PMID:8879222 | susceptibility, IAGP PMID:12098516
- CST3: IEP PMID:12589965; ISO PMID:17086443
- CLEC16A: EXP from CTD PMID:18946483; IAGP PMID:21653641
- CD24: IAGP PMID:14657362
- VCAM1: EXP from CTD PMID:20175758
- APOA1: IEP PMID:20350318
- ATP1A3: IAGP from ClinVar PMID:25741868
- TNF: IAGP PMID:8887999; ISS from MouseDO | disease progression, IEP PMID:8964914
- SELE: EXP from CTD PMID:20175758
- GSTP1: disease progression, IAGP PMID:10680782
- KIF1B: EXP from CTD PMID:18997785 | susceptibility, IAGP PMID:18997785
- POMC: EXP from CTD PMID:2843795
- HLA-DRB3: susceptibility, IAGP PMID:15201511
- CIITA: IAGP PMID:21653641 | susceptibility, IAGP PMID:15821736
- GSTM3 (glutathione S-transferase mu 3): disease progression, IAGP PMID:10680782
- CD6 (CD6 molecule): EXP from CTD PMID:19525953
- PRKN: IEP PMID:19716418
- ADIPOQ: IEP PMID:20714168
- IL1B: EXP from CTD PMID:15210533 | severity, IAGP PMID:10025794
- SHH (sonic hedgehog signaling molecule): IEP PMID:18991353
- KIF5A: susceptibility, IAGP PMID:20508602
- ICAM1: EXP from CTD PMID:20175758
- CCR3: IEP PMID:21427490
- CACNA1B: IEP PMID:11353727
- MMP9: IAGP PMID:20471697; IEP PMID:23401127 | susceptibility, IAGP PMID:19628284
- POLG: IAGP PMID:20837861
- CD86: susceptibility, IAGP PMID:26531698
- TNFSF14 (TNF superfamily member 14): EXP from CTD PMID:24076602
- LRRC8C: EXP from CTD PMID:31068361
- IL1RN: EXP from CTD PMID:25458313
- CTSB: IEP PMID:11134381; ISO PMID:17086443
- HLA-DRA (major histocompatibility complex, class II, DR alpha): EXP from CTD PMID:17660530; IAGP PMID:10527398; IAGP PMID:17660530; 1 more
- MT-ND1: IEP PMID:18566918
- KLK6: ISO PMID:11802715
- COL1A1: IEP PMID:20456365
- IL4R: IAGP PMID:14712310
- CD28: IAGP PMID:14975605
- CCL13: IAGP PMID:19865101
- A2M: IAGP PMID:11498265
- IL6: IDA PMID:24155968 | severity, IAGP PMID:23202972 | treatment, IAGP PMID:26285213
- MCAM: EXP from CTD PMID:23595028
- DST: IAGP from ClinVar; IAGP from ClinVar PMID:25741868; IAGP from ClinVar PMID:28492532
- NABP1: EXP from CTD PMID:31068361
- HDAC1: IEP PMID:20037577
- RHOA: IEP PMID:17983427
- HLA-DRB1: EXP from CTD PMID:25911099; IAGP from ClinVar PMID:25741868 | onset, IAGP PMID:20580995 | susceptibility, IAGP from OMIM; IAGP PMID:15201511; IAGP PMID:20207784; 3 more
- IL10: EXP from CTD PMID:23517930

Genes annotated directly: IAGP from ClinVar (4):
- LAMA5 (laminin subunit alpha 5)
- PDCD1 (programmed cell death 1)
- LAMB1 (laminin subunit beta 1)
- RNF217 (ring finger protein 217)

Shown not to apply (15):
- CFH (complement factor H): no association, IEP PMID:21618592
- CIITA : no association, IAGP PMID:16426246
- CTLA4 : no association, IAGP PMID:17942509
- FCGR2A (Fc gamma receptor IIa): no association, IAGP PMID:12864991
- GC : no association, IAGP PMID:12044990
- GSTT1 : no association, IAGP PMID:10680782
- IL23R : no association, IAGP PMID:24547735
- KIF1B : no association, IAGP PMID:20502484
- MMP9 : no association, IAGP PMID:10713364
- NECTIN2 : no association, IAGP PMID:17376543
- PTPN22 (protein tyrosine phosphatase non-receptor type 22): no association, IAGP PMID:15934099
- SLC11A1 : no association, IAGP PMID:15584484
- TAP2 : no association, IAGP PMID:7797617
- TNF : no association, IAGP PMID:9270614
- VDR : no association, IAGP PMID:27049563

Further genes annotated to more specific terms (21):
- ACKR3 (atypical chemokine receptor 3)
- CD36 (CD36 molecule (CD36 blood group))
- NOD2 (nucleotide binding oligomerization domain containing 2)
- TIMP1 (TIMP metallopeptidase inhibitor 1)
- HAVCR1 (hepatitis A virus cellular receptor 1)
- CTSS (cathepsin S)
- AQP4 (aquaporin 4)
- CD274 (CD274 molecule)
- MMP19 (matrix metallopeptidase 19)
- CSPG4 (chondroitin sulfate proteoglycan 4)
- CHIA (chitinase acidic)
- CD80 (CD80 molecule)
- SERPINE1 (serpin family E member 1)
- CHI3L1 (chitinase 3 like 1)
- ADAMTS14 (ADAM metallopeptidase with thrombospondin type 1 motif 14)
- S100B (S100 calcium binding protein B)
- KLC1 (kinesin light chain 1)
- APOA4 (apolipoprotein A4)
- NOG (noggin)
- IGFBP3 (insulin like growth factor binding protein 3)
- CHIT1 (chitinase 1)
